Organism: Rattus norvegicus
Source: Reactome, Enrichment Map gene sets
Note: members projected from human orthologs

Genes (8):
- Pla2g4a (phospholipase A2 group 4A)
- Plbd1 (phospholipase B domain containing 1)
- Pla2g15 (phospholipase A2, group XV)
- Pla2g4f (phospholipase A2, group IVF)
- Pla2g4d (phospholipase A2 group IVD)
- Pla2g4b (phospholipase A2 group IVB)
- Pla2g4e (phospholipase A2, group IVE)
- Pla2g4c (phospholipase A2 group IVC)

Pathway: Hydrolysis of LPC
Identifier: R-RNO-1483115.1
